Organism: Xenopus laevis
Source: Xenbase phenotype annotations

Genes whose perturbation gives this phenotype (3):
- sh3bgr.L (SH3 domain binding glutamate-rich protein L homeolog): morpholino injection PMID:26116879; mRNA injection PMID:26116879
- sh3bgr.S (SH3 domain binding glutamate-rich protein S homeolog): morpholino injection PMID:26116879; mRNA injection PMID:26116879
- sdr16c5.L (short chain dehydrogenase/reductase family 16C member 5 L homeolog): morpholino injection PMID:22291023

Phenotype: abnormal development of somite
An abnormal development of the somite.
Identifier: XPO:0132108
